# NR2C1 (nuclear receptor subfamily 2 group C member 1)

Organism: Homo sapiens
Source: TFLink, small- and large-scale evidence

Targets (3487):
AAAS, AAK1, AAMP, AAR2, AARS2, AASDH, ABCA7, ABCB8, ABCB9, ABCC3, ABCC5, ABCC8, ABCF1, ABHD14A-ACY1, ABHD14B, ABHD17B, ABHD18, ABLIM2, ABRAXAS2, ACACA, ACAD10, ACAD8, ACADVL, ACBD3, ACBD5,
ACIN1, ACKR2, ACO2, ACOT8, ACOX1, ACP2, ACP5, ACSF3, ACSL6, ACSS2, ACTG1, ACTMAP, ACTR1A, ACTR2, ACTR8, ACYP1, ADAMTSL5, ADAP2, ADAT3, ADCK1, ADCY6, ADGRA2, ADGRE3, ADGRF3, ADGRG1,
ADIPOR1, ADO, ADPRHL1, ADPRM, ADRM1, ADSL, ADSS1, ADSS2, AFF1, AFG1L, AFG2A, AFTPH, AGAP4, AGO3, AGPAT3, AGPS, AGXT, AHCYL1, AHCYL2, AHDC1, AHSA1, AIDA, AIFM2, AIMP1, AIMP2,
AIRIM, AK2, AK4, AK6, AKAP1, AKAP10, AKAP11, AKAP17A, AKAP8, AKR1B1, AKT1, AKT1S1, ALAD, ALDH1A1, ALDH1A2, ALDH1L1, ALDH3B1, ALDH5A1, ALG1, ALG10, ALG10B, ALG11, ALG12, ALG14, ALG2,
ALG5, ALG8, ALKBH1, ALKBH2, ALKBH3, ALKBH4, ALKBH7, ALPL, ALYREF, AMN1, ANAPC11, ANAPC15, ANAPC5, ANGEL2, ANKHD1, ANKHD1-EIF4EBP3, ANKIB1, ANKRA2, ANKRD10, ANKRD11, ANKRD13B, ANKRD16, ANKRD17, ANKRD40, ANKRD54,
ANKRD55, ANKRD6, ANKRD65, ANKS3, ANPEP, ANTXR1, ANXA4, AOC1, AOPEP, AP1AR, AP1B1, AP1G1, AP1M1, AP2A2, AP2B1, AP2M1, AP2S1, AP3D1, AP3M2, AP3S2, AP5M1, AP5Z1, APBB2, APBB3, APEX2,
APLF, APOBEC3B, APOC1, APOLD1, APOO, AQR, ARB2A, ARCN1, AREL1, ARFGAP1, ARFGAP2, ARFGEF2, ARFIP1, ARFIP2, ARFRP1, ARHGAP1, ARHGAP19, ARHGAP21, ARHGAP25, ARHGAP4, ARHGAP45, ARHGDIA, ARHGEF1, ARHGEF18, ARHGEF2,
ARHGEF37, ARID2, ARID4B, ARIH2, ARL1, ARL10, ARL5B, ARL6IP1, ARL6IP6, ARL8A, ARMC1, ARMC10, ARMC8, ARMH1, ARMH3, ARNT, ARPC5L, ARPP19, ARRB1, ARSA, ART1, ARV1, ASAH1, ASB1, ASB3,
ASB7, ASB8, ASCC2, ASPSCR1, ASXL1, ATAD1, ATAD3B, ATE1, ATF4, ATF6B, ATF7IP2, ATG13, ATG16L1, ATG16L2, ATG4A, ATG4B, ATG4C, ATG5, ATL3, ATP11A, ATP11C, ATP13A1, ATP13A2, ATP13A4, ATP2A2,
ATP2B4, ATP2C1, ATP5F1A, ATP5F1D, ATP5MC3, ATP5ME, ATP5MF, ATP5MF-PTCD1, ATP5MG, ATP5PF, ATP5PO, ATP6AP2, ATP6V0B, ATP6V0C, ATP6V0E2, ATP6V1A, ATP6V1D, ATP6V1G2, ATP6V1G2-DDX39B, ATP7B, ATPAF1, ATPSCKMT, ATR, ATRAID, ATRN,
ATXN1L, ATXN2, ATXN7, AUP1, AURKA, AURKAIP1, AXDND1, AZI2, B3GALNT2, B3GALT6, B3GLCT, B3GNT7, B4GALT4, B4GALT7, B9D2, BABAM2, BAD, BAG5, BAG6, BANF1, BANP, BATF2, BAX, BAZ1B, BAZ2B,
BBOF1, BBS4, BBS9, BCAN, BCAP29, BCAR1, BCAS3, BCAT1, BCAT2, BCCIP, BCKDK, BCL10, BCL2L11, BCL2L13, BCL7B, BCOR, BCORL1, BDH2, BDP1, BECN1, BHLHA15, BIRC5, BIRC7, BLACE, BLOC1S5,
BLOC1S5-TXNDC5, BLZF1, BMS1, BNIP2, BOD1, BOD1L1, BOLA1, BOLA3, BOP1, BORA, BORCS7, BORCS7-ASMT, BORCS8, BPNT2, BRAP, BRCA1, BRD3, BRD8, BRD9, BRF1, BRI3, BROX, BRPF1, BSCL2, BSDC1,
BST1, BTBD19, BTK, BTRC, BUB1B, BUB3, BUD13, BUD31, C10orf55, C11orf68, C12orf43, C12orf60, C12orf76, C15orf61, C16orf86, C16orf95, C17orf75, C18orf32, C19orf44, C19orf47, C19orf81, C1GALT1C1, C1orf159, C1orf174, C1orf216,
C1orf35, C1QBP, C22orf23, C22orf46P, C2CD2L, C2CD3, C2orf42, C3AR1, C3orf38, C3orf62, C4orf36, C5orf22, C5orf24, C6orf89, C7orf25, C8G, C8orf44, C8orf76, C8orf82, C9orf43, C9orf85, CA11, CAB39L, CABLES2, CACNA2D4,
CACNB1, CACNB2, CALCOCO1, CALCOCO2, CALM1, CALM2, CALM3, CALR3, CAMKMT, CAMLG, CAND1, CANT1, CAPG, CAPN10, CAPN15, CAPN3, CAPS2, CAPZB, CARD8, CARINH, CARM1, CARS1, CARS2, CASD1, CASKIN1,
CASP3, CASP9, CASS4, CATSPER4, CATSPERG, CBFA2T3, CBX1, CBX7, CCAR2, CCDC117, CCDC124, CCDC137, CCDC142, CCDC146, CCDC148, CCDC150, CCDC163, CCDC167, CCDC174, CCDC191, CCDC22, CCDC25, CCDC28A, CCDC28A-AS1, CCDC43,
CCDC47, CCDC51, CCDC57, CCDC59, CCDC6, CCDC60, CCDC71, CCDC77, CCDC85C, CCDC88B, CCDC9, CCDC90B, CCDC91, CCDC92, CCDC93, CCDC97, CCL24, CCL26, CCNA2, CCNC, CCNDBP1, CCNL2, CCNT2, CCNY, CCP110,
CCRL2, CCT3, CCT5, CCZ1, CCZ1B, CD2BP2, CD37, CD46, CD70, CDC123, CDC25A, CDC26, CDC37L1, CDC45, CDCA2, CDCA3, CDCA5, CDCA8, CDH23, CDHR1, CDK11A, CDK11B, CDK17, CDK3, CDK5,
CDK5RAP1, CDK5RAP2, CDK8, CDK9, CDKL3, CDKN2D, CDON, CDS2, CDV3, CDYL, CEACAM21, CEBPZOS, CELA2B, CELF1, CENATAC, CENPA, CENPBD1P, CENPH, CENPL, CENPQ, CENPT, CEP128, CEP162, CEP164, CEP170B,
CEP41, CEP85, CEP89, CEP95, CERS4, CFAP20DC, CFAP36, CFAP57, CFAP61, CFAP69, CFAP99, CFB, CFL1, CGB2, CGGBP1, CHAC2, CHAF1A, CHAMP1, CHCHD1, CHCHD10, CHCHD2, CHCHD3, CHCHD4, CHCHD5, CHCT1,
CHD2, CHFR, CHKB, CHLSN, CHMP1A, CHMP2A, CHMP3, CHMP4B, CHPF, CHPT1, CHRNB1, CHST10, CHST2, CHTF8, CIAO1, CIAO2A, CIAO3, CIAPIN1, CIB1, CIB2, CIC, CIPC, CIRSR, CISD3, CIZ1,
CKS1B, CLASP1, CLASRP, CLCNKA, CLDN23, CLEC16A, CLINT1, CLK3, CLN6, CLNS1A, CLP1, CLPB, CLPP, CLPTM1L, CLPX, CLSPN, CLUH, CLUL1, CNBD2, CNDP2, CNIH4, CNOT1, CNOT10, CNOT2, CNOT4,
CNOT6, CNOT8, CNOT9, CNPY2, CNST, CNTD1, CNTROB, COA3, COA5, COA6, COA8, COASY, COG1, COG3, COG5, COG7, COG8, COL1A2, COLEC11, COMMD10, COMMD2, COMMD3, COMMD3-BMI1, COMMD4, COMMD6,
COMMD9, COMTD1, COPA, COPE, COPS7A, COPS7B, COPS9, COPZ2, COQ10A, COQ3, COQ4, COQ5, COQ6, COQ7, COQ9, CORO1A, CORO7, COX10, COX15, COX16, COX17, COX18, COX4I1, COX6A1, COX7A2,
COX7A2L, COX7C, CPEB3, CPEB4, CPPED1, CPS1, CPSF1, CPSF2, CPSF6, CPT1C, CRABP2, CRADD, CRAT, CREB3, CREB3L3, CREBRF, CRELD2, CREM, CRIP1, CRIPAK, CRISP1, CRK, CRLF2, CRLF3, CRNKL1,
CRTC2, CRY2, CRYBG2, CS, CSAD, CSAG1, CSNK1A1, CSNK1G1, CSNK1G3, CSNK2A1, CSNK2B, CSRNP2, CSTB, CSTF1, CSTF2T, CSTF3, CT45A1, CT45A10, CT62, CTCF, CTDNEP1, CTDP1, CTNNB1, CTNS, CTR9,
CTSA, CTSB, CTSZ, CTTN, CTU1, CTU2, CUEDC2, CUL4A, CUL9, CUTC, CUX1, CWC15, CWC22, CWC25, CXCL16, CXCR4, CXorf58, CXXC1, CYB561A3, CYB561D2, CYB5R4, CYC1, CYP17A1, CYP1A1, CYP2E1,
CYP3A43, CYP4V2, CYREN, CYRIB, DARS2, DAXX, DAZAP1, DBR1, DCAF13, DCAF15, DCAF17, DCAF4L2, DCAF6, DCAKD, DCK, DCP1A, DCPH1, DCTN2, DCUN1D2, DCUN1D4, DCUN1D5, DDA1, DDI2, DDIT3, DDOST,
DDX1, DDX10, DDX17, DDX18, DDX23, DDX24, DDX41, DDX42, DDX47, DDX49, DDX5, DDX51, DDX53, DDX55, DEDD, DENND1A, DENND4B, DENND5A, DEPDC5, DERL2, DERPC, DESI2, DET1, DFFA, DGCR8,
DGKA, DGKQ, DGUOK, DHFR, DHPS, DHRSX, DHX30, DHX33, DHX35, DHX38, DHX57, DHX8, DIABLO, DIAPH1, DICER1, DIDO1, DIP2A, DIS3, DIS3L2, DLAT, DLG4, DLL1, DMAP1, DMWD, DMXL1,
DNAAF11, DNAAF4, DNAAF6, DNAAF8, DNAJA2, DNAJA3, DNAJB12, DNAJB14, DNAJB5, DNAJC11, DNAJC14, DNAJC16, DNAJC17, DNAJC18, DNAJC2, DNAJC25, DNAJC25-GNG10, DNAJC27, DNAJC7, DNAL1, DNLZ, DNM1, DNM2, DNPH1, DOCK4,
DOCK6, DOT1L, DPAGT1, DPCD, DPH2, DPH3, DPH6, DPH7, DPM1, DPM2, DPM3, DPP7, DPP8, DPP9, DPY19L4, DQX1, DRAM1, DRAP1, DRC10, DRC3, DRC7, DRG1, DRG2, DROSHA, DSTYK,
DTD1, DTYMK, DUS1L, DUS2, DUS3L, DUSP12, DUSP3, DUT, DVL1, DVL2, DYNC1H1, DYNC1I1, DYNC1I2, DYNC2I2, DYNLT2, DYRK1B, E2F3, E2F4, EAF1, EARS2, EBAG9, EBNA1BP2, ECD, ECH1, ECI1,
ECSIT, EDC4, EDEM2, EDEM3, EEF1B2, EEFSEC, EFCAB14, EFCAB6, EFL1, EHD1, EHMT1, EIF1, EIF1AD, EIF1B, EIF2A, EIF2AK1, EIF2B1, EIF2B2, EIF2B4, EIF2B5, EIF2S1, EIF2S2, EIF3F, EIF3H, EIF3I,
EIF3L, EIF3M, EIF4E, EIF4G2, EIF5, EIF5B, EIF6, EIPR1, ELAC1, ELAVL1, ELMOD2, ELOB, ELOC, ELOVL6, ELP5, ELP6, EMC10, EMC3, EMC4, EMC7, EMC8, EME1, EMG1, EML6, ENKD1,
ENO1, ENO3, ENOSF1, ENOX2, ENPP3, ENTPD5, ENY2, EP400, EP400P1, EPAS1, EPM2AIP1, EPN1, EPO, EPS15, ERBB2, ERCC1, ERCC4, ERCC5, ERGIC3, ERH, ERI2, ERI3, ERLEC1, ERMARD, ERP44,
ESCO2, ESRRA, ESYT1, ETFA, ETFBKMT, ETHE1, ETV3, EWSR1, EXD2, EXD3, EXO1, EXOC3, EXOC4, EXOC5, EXOG, EXOSC1, EXOSC2, EXOSC3, EXOSC4, EXT1, EXTL2, EYA3, F11R, F2RL3, FAAP24,
FADS2, FAF2, FAH, FAHD1, FAHD2A, FAM114A2, FAM117A, FAM13A, FAM149B1, FAM156A, FAM168A, FAM170A, FAM174C, FAM185A, FAM193A, FAM193B, FAM218A, FAM222A, FAM228B, FAM234A, FAM32A, FAM90A1, FARSA, FASTKD1, FASTKD2,
FAU, FBH1, FBXL12, FBXL13, FBXL16, FBXL17, FBXL18, FBXL19, FBXL9P, FBXO15, FBXO21, FBXO30, FBXO31, FBXO36, FBXO38, FBXO45, FBXO46, FBXO48, FBXO7, FBXW11, FBXW5, FCF1, FCHO2, FCRLB, FCSK,
FDPS, FDXR, FECH, FEM1A, FEM1B, FEN1, FGD2, FGF13, FHIT, FHL3, FIBP, FIRRM, FIS1, FIZ1, FKBP14, FKBP4, FKSG49, FMC1, FMR1NB, FNDC11, FNDC3A, FNIP1, FOXA3, FOXJ3, FOXK1,
FOXK2, FOXN3, FOXP1, FOXRED1, FRA10AC1, FRG1, FRS2, FRS3, FSD1L, FTO, FTSJ1, FTSJ3, FUBP3, FUT1, FUZ, FYCO1, FYN, FYRD1, FZD5, G3BP2, G6PC3, G6PD, GAA, GABBR2, GABPA,
GABPB1, GALC, GALM, GALNT2, GANAB, GAR1, GARIN1B, GARIN5A, GARS1, GAS2, GAS2L1, GATAD2A, GATB, GATD3B, GBA1, GBA2, GBF1, GCC2, GCDH, GCH1, GCN1, GDAP1, GDF15, GDF9, GDPGP1,
GEMIN2, GEMIN7, GET1, GFER, GFI1B, GFM1, GFM2, GGA1, GGNBP2, GGPS1, GHITM, GIN1, GIT1, GIT2, GLE1, GLG1, GLI4, GLOD4, GLRX5, GLT8D1, GLTP, GMFG, GMNN, GMPPA, GMPR2,
GNAI2, GNG4, GNG5, GNL1, GNL3L, GNPDA1, GNPDA2, GNPNAT1, GNPTG, GNS, GOLGA1, GOLGA2, GOLGA3, GOLGB1, GOLT1B, GON7, GPALPP1, GPANK1, GPAT4, GPATCH8, GPBP1L1, GPCPD1, GPD1L, GPKOW, GPR107,
GPR108, GPR137, GPR137B, GPR158, GPR173, GPS1, GPS2, GPSM3, GRAMD4, GRIN2C, GRINA, GRK2, GRK4, GRPEL1, GRPEL2, GSDMD, GSDME, GSK3A, GSPT1, GSTCD, GSTM4, GSTO1, GTF2A2, GTF2F1, GTF2H3,
GTF2H4, GTF2I, GTF3C1, GTF3C2, GTF3C3, GTPBP2, GTPBP3, GTPBP8, GTSE1, GUF1, GUSB, GXYLT1, H2BC4, H3-3A, H3C1, HABP2, HABP4, HACD2, HADH, HADHA, HADHB, HAGH, HARBI1, HARS1, HARS2,
HBS1L, HCFC1, HCFC1R1, HDAC10, HDAC11, HDAC4, HDAC7, HDAC8, HDGF, HDGFL2, HDLBP, HEATR1, HEATR6, HEMK1, HERC1, HEXA, HEXD, HEXIM2, HGFAC, HGS, HIC2, HIF1AN, HIGD2B, HIKESHI, HINT2,
HINT3, HIPK1, HIRA, HIRIP3, HMBOX1, HMG20A, HMGB1, HMGN4, HMGXB3, HMMR, HMX3, HNMT, HNRNPL, HNRNPU, HNRNPUL1, HOMER2, HOOK2, HOXB3, HOXC10, HPCAL1, HPF1, HPN, HPS4, HROB, HSD11B1L,
HSD17B14, HSD17B6, HSD17B8, HSF1, HSP90B1, HSPA5, HSPA9, HSPB6, HSPB7, HSPBP1, HSPD1, HSPE1, HSPE1-MOB4, HTATIP2, HTRA2, HUS1, HYCC2, HYI, HYOU1, IBA57, IBTK, ICAM2, ICE1, IDH3A, IDUA,
IER2, IFFO1, IFI16, IFI27, IFI27L1, IFIT3, IFNGR1, IFRD2, IFT172, IFT20, IFT46, IFT56, IFT70B, IFT74, IFTAP, IGHMBP2, IGSF9B, IKBKG, IKZF4, IL23A, IL27RA, IL36A, ILF3, ILK, IMMT,
IMP4, IMPACT, INCENP, ING1, ING4, ING5, INKA2, INO80B, INO80B-WBP1, INO80E, INPPL1, INTS1, INTS10, INTS12, INTS14, INTS15, INTS4, INTS5, INTS9, INVS, IPO13, IPO4, IPO5, IPO7, IPO8,
IPO9, IPPK, IQANK1, IQCE, IQCK, IRGQ, ISLR2, IST1, ISY1, ITFG2, ITGA4, ITGA5, ITGAL, ITGB2, ITPA, IVNS1ABP, JAK1, JAKMIP1, JARID2, JKAMP, JMJD4, JMJD6, JMJD8, JOSD1, JRK,
KANSL3, KARS1, KAT2A, KAT5, KAT7, KAT8, KATNA1, KATNB1, KBTBD2, KBTBD4, KBTBD6, KBTBD7, KCNAB1, KCNAB2, KCNH4, KCTD10, KCTD16, KCTD17, KCTD21, KCTD5, KCTD9, KDM1A, KDM3A, KDM4D, KDM5A,
KDSR, KEAP1, KHDC4, KIAA0232, KIAA0319L, KIAA0825, KIAA1143, KIAA1671, KIF15, KIF20A, KIF2A, KIF3B, KIF4A, KIF6, KIF9, KLC2, KLHDC2, KLHL18, KLHL20, KLHL28, KLRG1, KMT2A, KMT2B, KMT2E, KMT5A,
KNL1, KNOP1, KNSTRN, KPTN, KRABD1, KRABD4, KRIT1, KRR1, KRT10, KRT10-AS1, KSR1, KTI12, KYAT1, L3HYPDH, LAMP1, LAMTOR3, LANCL1, LAPTM4A, LARP4, LARP4B, LARS1, LARS2, LAS1L, LBHD1, LCLAT1,
LCMT1, LCORL, LDAH, LEMD2, LETM1, LETMD1, LHFPL5, LHPP, LILRB3, LIN37, LIN54, LIN7B, LINS1, LIPT1, LLGL1, LMAN1, LMAN2, LMBRD1, LMNA, LMNB2, LMNTD2, LMTK1, LMTK3, LNP1, LNX2,
LOC441493, LOC730098, LPIN3, LPXN, LRBA, LRG1, LRGUK, LRIF1, LRP6, LRPPRC, LRRC1, LRRC41, LRRC47, LRRC58, LRRC59, LRRC61, LRRC8A, LRRCC1, LRRFIP2, LRSAM1, LRTOMT, LRWD1, LSM10, LSM14B, LSM7,
LTBP3, LTBP4, LTN1, LUC7L2, LYSMD1, LZIC, LZTR1, M6PR, MACC1, MACROH2A1, MAD2L1BP, MADCAM1, MAEA, MAF1, MAGEA12, MAIP1, MALSU1, MAMSTR, MAN2A2, MANBAL, MANF, MANSC1, MAP1LC3B, MAP2K5, MAP3K11,
MAP3K12, MAP3K3, MAP3K6, MAP3K7, MAP4K3, MAPK13, MAPK3, MAPK8IP3, MAPKAP1, MARCHF5, MARF1, MARK4, MARS1, MASP2, MASTL, MATR3, MAX, MBD1, MBD2, MBD3, MBD3L1, MBD5, MBD6, MBNL1, MBNL2,
MBTD1, MBTPS1, MBTPS2, MCAT, MCEE, MCM3, MCM5, MCMBP, MCOLN1, MCRIP1, MCRIP2, MCRS1, MDH1, MDH1B, MDH2, MDM2, MED11, MED15, MED19, MED23, MED25, MED26, MED27, MED8, MED9,
MEF2B, MEF2C, MEIS1, MELTF, MEN1, METTL13, METTL17, METTL18, METTL23, METTL25, METTL26, METTL2A, METTL2B, METTL3, METTL6, METTL8, METTL9, MEX3A, MFAP3, MFAP3L, MFF, MFN1, MFN2, MFNG, MFSD1,
MFSD11, MFSD8, MGAT1, MGAT4A, MGAT4B, MGME1, MGRN1, MGST2, MIB2, MICOS10, MICOS10-NBL1, MICOS13, MIEF1, MIF, MIF4GD, MIGA1, MILR1, MIMS1, MIMS2, MINDY1, MINDY3, MINPP1, MIOX, MIS12, MITD1,
MIX23, MKKS, MLEC, MLH1, MLLT1, MLST8, MMAB, MMACHC, MMP11, MMP15, MMUT, MOCS1, MOCS3, MOGS, MORF4L1, MORF4L2, MORN1, MORN2, MORN4, MOSMO, MPC2, MPHOSPH10, MPHOSPH8, MPI, MPLKIP,
MPZ, MPZL3, MRC2, MRM3, MRNIP, MRPL1, MRPL11, MRPL12, MRPL16, MRPL18, MRPL19, MRPL20, MRPL21, MRPL27, MRPL28, MRPL3, MRPL30, MRPL33, MRPL36, MRPL39, MRPL40, MRPL43, MRPL44, MRPL46, MRPL48,
MRPL49, MRPL52, MRPL53, MRPL58, MRPS10, MRPS11, MRPS15, MRPS16, MRPS17, MRPS18A, MRPS21, MRPS22, MRPS23, MRPS25, MRPS26, MRPS27, MRPS28, MRPS30, MRPS31, MRPS33, MS4A6A, MSANTD4, MSH3, MSL1, MSL2,
MTA1, MTA2, MTA3, MTCH1, MTERF1, MTERF4, MTFR1L, MTG1, MTG2, MTHFD2, MTIF2, MTLN, MTM1, MTMR10, MTMR9, MTOR, MTPAP, MTPN, MTR, MTRF1, MTTP, MTX1, MTX3, MUL1, MUTYH,
MVB12A, MVD, MVK, MXD4, MYADM, MYBBP1A, MYBL1, MYEOV, MYG1, MYL11, MYL12B, MYL5, MYL6B, MYO15A, MYO5B, MYO5C, MYORG, MYSM1, MZT1, N4BP1, N4BP2L1, N4BP2L2, N4BP3, NAA11, NAA15,
NAA20, NAA30, NAA40, NAA50, NAA60, NACA, NAGLU, NAGPA, NAIF1, NAPEPLD, NARS1, NAT1, NCAPD3, NCBP1, NCBP2, NCBP2AS2, NCBP3, NCDN, NCK2, NCLN, NCOA4, NCOA5, NCOR2, NCSTN, NDC1,
NDE1, NDRG3, NDST1, NDST2, NDUFA10, NDUFA13, NDUFA3, NDUFAB1, NDUFAF1, NDUFAF6, NDUFAF8, NDUFB1, NDUFB3, NDUFB5, NDUFB7, NDUFB9, NDUFC1, NDUFS1, NDUFS2, NDUFS3, NDUFS4, NDUFS6, NDUFS7, NDUFV1, NECAP1,
NEDD4L, NEDD8, NEDD8-MDP1, NEK2, NEK9, NELFA, NELFB, NELFE, NEMP2, NEO1, NEU1, NEURL2, NFE2, NFE2L2, NFIA, NFKBIB, NFKBIL1, NFS1, NFXL1, NFYC, NHP2, NIP7, NIPSNAP2, NIPSNAP3A, NIPSNAP3B,
NKAIN4, NKAP, NKAPD1, NKIRAS1, NKPD1, NLRC5, NLRP14, NME1, NME2, NME7, NMNAT1, NMT1, NMU, NNT, NOA1, NOC4L, NOL7, NOL9, NOLC1, NOM1, NOP10, NOP14, NOP16, NOP53, NOS3,
NOSIP, NOSTRIN, NOTCH3, NOXA1, NOXO1, NPAP1, NPC1L1, NPHP1, NPIPB2, NPRL2, NPW, NR1H2, NR1H3, NR2C1, NR2C2, NR2F1, NR2F2, NR3C1, NR6A1, NRBF2, NRDC, NRDE2, NRF1, NRG4, NRN1,
NSA2, NSFL1C, NSL1, NSUN5, NSUN6, NT5DC1, NTAN1, NTHL1, NTPCR, NUB1, NUCB1, NUCKS1, NUDCD1, NUDCD2, NUDCD3, NUDT13, NUDT16L1, NUDT21, NUDT5, NUDT6, NUFIP1, NUMA1, NUP107, NUP153, NUP155,
NUP210, NUP214, NUP37, NUP42, NUP50, NUP62CL, NUP88, NUTF2, NUTM1, NXPE3, NYAP1, OCIAD1, ODAD3, ODR4, OGFOD1, OGFOD2, OGFOD3, OGFR, OPA1, OPLAH, OPRL1, ORC3, ORC4, ORMDL1, ORMDL3,
OSBPL10, OSBPL11, OSBPL2, OSBPL5, OSCAR, OSER1, OTOA, OTUB1, OTUD5, OTUD6B, OTUD7B, OTULIN, OVCA2, OXA1L, OXLD1, OXNAD1, OXSR1, P2RX4, P2RX6, P4HB, PA2G4, PAAT, PABPC4, PABPN1, PACRGL,
PACS2, PACSIN2, PAFAH2, PAIP1, PALM, PAM16, PAN2, PANK3, PANK4, PAPPA, PAPSS1, PARK7, PARL, PARP1, PARP10, PARP12, PARP3, PARPBP, PATL1, PATZ1, PAX6, PAXBP1, PCBP1, PCBP2, PCBP4,
PCCA, PCED1A, PCGF3, PCID2, PCIF1, PCK1, PCLAF, PCM1, PCNA, PCNP, PCNX3, PCNX4, PCSK6, PDAP1, PDCD10, PDCD2, PDCD7, PDCL3, PDE12, PDE6B, PDE6D, PDE8A, PDF, PDGFRB, PDIA5,
PDIA6, PDK3, PDP1, PDPK1, PDPR, PDSS1, PDSS2, PDZD11, PEAK1, PEF1, PEMT, PER1, PET100, PEX1, PEX12, PEX13, PEX14, PEX16, PEX2, PEX26, PEX39, PFDN5, PFDN6, PFKM, PFN1,
PGAM1, PGAP3, PGAP4, PGBD4, PGGT1B, PGM2L1, PHACTR2, PHACTR4, PHAX, PHB1, PHB2, PHC1, PHF12, PHF13, PHF14, PHF20L1, PHF3, PHF5A, PHF6, PHKA2, PHLDB3, PHLPP1, PHRF1, PI4K2A, PI4KA,
PIBF1, PICALM, PICK1, PIDD1, PIGA, PIGBOS1, PIGC, PIGG, PIGL, PIGO, PIGU, PIH1D2, PIK3CA, PIK3CB, PIK3R1, PIN4, PIPOX, PITHD1, PITRM1, PJA2, PKD1, PKMYT1, PKP4, PLA2G12B, PLA2G15,
PLAA, PLAGL2, PLAT, PLAUR, PLCD1, PLCD3, PLCG1, PLD3, PLEC, PLEKHA1, PLEKHA3, PLEKHA6, PLEKHA8, PLEKHB2, PLEKHJ1, PLGRKT, PLXDC1, PMM2, PMPCB, PMS1, PMS2, PNISR, PNKD, PNMT, PNPLA2,
PNPLA4, PNPLA6, POFUT1, POFUT2, POGLUT1, POLD1, POLD3, POLDIP2, POLDIP3, POLE3, POLL, POLR1B, POLR1D, POLR1G, POLR2B, POLR2C, POLR2D, POLR2F, POLR2G, POLR2H, POLR2L, POLR3B, POM121, POM121C, POMGNT1,
POMGNT2, POMP, POP5, POR, PPAT, PPFIA4, PPIB, PPIG, PPIH, PPIL2, PPIL4, PPIL6, PPIP5K2, PPM1B, PPM1H, PPME1, PPP1R11, PPP1R12B, PPP1R12C, PPP1R13B, PPP1R13L, PPP1R14B, PPP1R15B, PPP1R21, PPP1R3F,
PPP1R9B, PPP2R2D, PPP2R3C, PPP2R5B, PPP4R3A, PPP6C, PPRC1, PPTC7, PRCC, PRDM10, PRDM4, PREB, PRELID1, PREPL, PRICKLE4, PRIM1, PRIM2, PRIMPOL, PRKAB1, PRKAB2, PRKACA, PRKCH, PRKCSH, PRKCZ, PRKD1,
PRKRIP1, PRMT1, PROKR1, PRORP, PROSER3, PRP4K, PRPF3, PRPF31, PRPF38B, PRPF4, PRPF40A, PRPF40B, PRPF6, PRPSAP1, PRR14, PRR14L, PRR3, PRR5, PRR5-ARHGAP8, PRRC1, PRRC2C, PRRG2, PRUNE1, PSCA, PSEN1,
PSMA1, PSMA5, PSMA6, PSMB1, PSMB10, PSMB3, PSMB4, PSMB5, PSMB7, PSMC2, PSMC3, PSMC3IP, PSMC5, PSMD10, PSMD11, PSMD13, PSMD14, PSMD2, PSMD4, PSMD7, PSMD8, PSMD9, PSME2, PSME3, PSMF1,
PSMG3, PSTK, PTAR1, PTBP1, PTCD1, PTCD2, PTDSS2, PTEN, PTMA, PTMS, PTP4A2, PTPA, PTPMT1, PTPN12, PTPN6, PTPN7, PTRH2, PURA, PUS1, PUS10, PXK, PXMP4, PYGM, PYM1, PYROXD1,
QARS1, QNG1, QSOX2, QTRT2, R3HCC1L, RAB11A, RAB11FIP2, RAB1A, RAB22A, RAB24, RAB2A, RAB2B, RAB30, RAB40B, RAB40C, RAB5C, RAB6A, RAB7A, RABAC1, RABGEF1, RACGAP1, RACK1, RAD17, RAD23A, RAD51,
RAD51C, RAD54L, RALA, RALBP1, RALGAPA2, RALGAPB, RAMAC, RANBP1, RANGAP1, RANGRF, RAP2C, RARS1, RARS2, RASAL3, RASSF7, RBAK, RBAK-RBAKDN, RBBP4, RBBP5, RBKS, RBL1, RBM15, RBM17, RBM19, RBM25,
RBM26, RBM27, RBM28, RBM33, RBM41, RBM48, RBM6, RBM8A, RBMX, RBMX2, RBSN, RCAN1, RCC1L, RCE1, RCHY1, RCL1, RCN2, RCN3, RDH14, RECQL, RELA, RELT, RER1, REXO4, REXO5,
RFC4, RFC5, RFESD, RFLNA, RFNG, RFX1, RFXANK, RGL2, RGL3, RGP1, RGS19, RGS3, RGS6, RHBDD3, RHOBTB2, RHOBTB3, RHOT2, RIC8B, RILP, RIMOC1, RIN3, RIPOR1, RIT1, RLF, RMC1,
RMDN3, RMND1, RMP64, RNASEH1, RNF113A, RNF121, RNF125, RNF126, RNF135, RNF150, RNF166, RNF185, RNF20, RNF208, RNF220, RNF26, RNF31, RNF6, RNFT1, RNGTT, RNH1, RNMT, RNPS1, ROBO2, ROGDI,
ROMO1, RP9, RPA3, RPAIN, RPF1, RPF2, RPGRIP1L, RPIA, RPL11, RPL12, RPL13A, RPL15, RPL18, RPL18A, RPL22L1, RPL23, RPL27, RPL27A, RPL29, RPL3, RPL30, RPL31, RPL32, RPL34, RPL35,
RPL36, RPL36A, RPL36A-HNRNPH2, RPL37, RPL4, RPL41, RPL8, RPLP2, RPRD1B, RPS14, RPS18, RPS19, RPS20, RPS21, RPS25, RPS26, RPS27, RPS3, RPS3A, RPS5, RPS6KA1, RPS6KA2, RPS6KB1, RPS6KC1, RPS7,
RPS8, RRM1, RRN3, RRP1, RRP12, RRP15, RRP8, RRP9, RRS1, RSAD1, RSBN1, RSRP1, RTEL1, RTEL1-TNFRSF6B, RTF1, RUBCNL, RUVBL1, RWDD4, RXRB, S100A16, S100PBP, SAC3D1, SACK1H, SAGE1, SAMD4B,
SAMD8, SAMM50, SAP18, SAP30, SAR1B, SARS1, SART1, SART3, SASS6, SAXO2, SAXO6, SBNO1, SBNO2, SCAF1, SCAF11, SCAMP1, SCAMP4, SCAND3, SCAP, SCFD1, SCGB1A1, SCIN, SCLY, SCML2, SCNM1,
SCO1, SCP2, SCRIB, SCRN2, SCRN3, SCUBE1, SCYL3, SDC3, SDF4, SDHAF1, SDHAF3, SDHB, SDHD, SDR39U1, SEC11A, SEC11C, SEC14L1, SEC22B, SEC23IP, SEC24A, SEC24C, SEC31A, SEC61A1, SEC61B, SEH1L,
SEL1L, SELENOH, SELENOI, SEMA3G, SEMA4D, SEMA4G, SENP1, SENP5, SENP7, SEPTIN2, SEPTIN9, SERBP1, SERP1, SERPINB1, SERPINB5, SERPINC1, SERPINI1, SERTAD3, SESN2, SETD1A, SETD2, SETD4, SETDB1, SETDB2, SETMAR,
SETX, SF3A2, SF3A3, SF3B2, SF3B4, SF3B5, SF3B6, SFXN1, SFXN4, SGPL1, SGTA, SH2B1, SH2D6, SH2D7, SH3BP5L, SH3GL1, SHARPIN, SHBG, SHC1, SHFL, SHLD1, SHLD3, SHPK, SHPRH, SIGIRR,
SIK3, SIPA1, SIPA1L3, SIRT2, SIRT3, SIRT7, SKA1, SKIC2, SKIC8, SKIDA1, SKIL, SLAIN2, SLC11A2, SLC12A5, SLC19A1, SLC20A1, SLC20A2, SLC22A31, SLC23A1, SLC24A1, SLC25A1, SLC25A14, SLC25A15, SLC25A17, SLC25A19,
SLC25A20, SLC25A26, SLC25A28, SLC25A29, SLC25A32, SLC25A33, SLC25A38, SLC25A4, SLC25A42, SLC25A44, SLC25A46, SLC25A5, SLC25A51, SLC25A53, SLC25A6, SLC27A3, SLC27A5, SLC2A11, SLC2A13, SLC30A7, SLC30A9, SLC33A1, SLC33A2, SLC35A1, SLC35A2,
SLC35A3, SLC35A4, SLC35B1, SLC35B4, SLC35E1, SLC35E3, SLC35F6, SLC37A3, SLC39A13, SLC39A3, SLC39A7, SLC39A9, SLC41A2, SLC44A1, SLC45A4, SLC49A3, SLC4A1AP, SLC4A2, SLC50A1, SLC5A6, SLC68A1, SLC6A6, SLC75A1, SLC7A7, SLC9D1,
SLCO3A1, SLF1, SLIRP, SLMAP, SLX4IP, SLX9, SMARCD1, SMARCD2, SMCR8, SMG5, SMG7, SMG8, SMIM12, SMIM14, SMIM15, SMIM19, SMIM20, SMIM26, SMIM30, SMIM35, SMIM7, SMPD1, SMPD2, SMTN, SMUG1,
SMYD3, SMYD5, SNAP29, SNAP47, SNAP91, SNAPC3, SNAPIN, SND1, SNF8, SNIP1, SNRNP200, SNRNP27, SNRNP35, SNRPA, SNRPB2, SNRPE, SNRPF, SNU13, SNX1, SNX11, SNX12, SNX16, SNX17, SNX18, SNX19,
SNX27, SNX29, SNX3, SNX32, SNX5, SOCS5, SOCS7, SOD2, SORT1, SOX6, SP110, SP140L, SP2, SPACA5, SPACA6, SPAG17, SPAG8, SPATA2, SPATA33, SPC25, SPCS1, SPHK2, SPIRE2, SPNS1, SPPL2B,
SPTLC1, SQSTM1, SRBD1, SRC, SRCAP, SREK1, SRFBP1, SRGAP3, SRM, SRP14, SRP54, SRP68, SRP72, SRPRA, SRRD, SRRM2, SRRM3, SRRT, SRSF12, SRSF2, SRSF3, SRSF4, SRXN1, SSBP1, SSPOP,
SSR4, SSRP1, ST3GAL2, ST3GAL3, ST6GALNAC6, STAG2, STAM2, STAR, STARD4, STIL, STIMATE, STIMATE-MUSTN1, STING1, STK10, STK11, STK11IP, STK25, STK36, STK40, STKLD1, STMN1, STMN3, STMP1, STN1, STOML1,
STOML2, STRADB, STRIP1, STRN, STT3B, STX10, STX16, STX16-NPEPL1, STX18, STX4, STYXL1, SUCLG1, SUCO, SUDS3, SUGCT, SUGT1, SULT6B1, SUMO3, SUPT16H, SUPT20H, SUPT4H1, SUPT5H, SUPT7L, SURF1, SURF2,
SURF4, SUSD6, SWI5, SWT1, SYF2, SYMPK, SYNGR4, SYNJ2BP, SYNJ2BP-COX16, SYNRG, SYPL1, SYS1, SYS1-DBNDD2, SYTL1, SYVN1, SZRD1, SZT2, TAB3, TACC3, TACO1, TAF1, TAF11, TAF1A, TAF1C, TAF2,
TAF6L, TAF9, TANGO2, TANK, TAOK3, TAPBP, TARBP2, TARS1, TARS2, TARS3, TAS1R1, TASOR2, TASP1, TATDN1, TATDN2, TATDN3, TBC1D10B, TBC1D10C, TBC1D14, TBC1D15, TBC1D17, TBC1D2, TBC1D22A, TBC1D24, TBC1D2B,
TBC1D31, TBCD, TBCEL, TBCK, TBL1X, TBL3, TBP, TBPL1, TBX6, TCEA2, TCEANC2, TCF7, TCIRG1, TCOF1, TCP1, TCP11L1, TCTA, TECPR1, TEFM, TELO2, TEN1, TENT2, TEPSIN, TERF2, TERF2IP,
TERT, TEX14, TEX38, TFAP2A, TFB2M, TFCP2, TFEB, TFPT, TGS1, THADA, THAP1, THAP11, THAP4, THAP6, THAP9, THBS3, THBS4, THEM4, THEM6, THG1L, THOC2, THOC7, THSD4, THUMPD3, THYN1,
TIA1, TIAL1, TICAM2, TIGD4, TIGD6, TIMCC, TIMM10, TIMM10B, TIMM13, TIMM17A, TIMM21, TIMM23, TIMM29, TIMM44, TIMM50, TIMM8B, TIMMDC1, TIPRL, TJP3, TLCD2, TLK2, TLN1, TLN2, TM2D1, TM2D3,
TM7SF3, TM9SF3, TM9SF4, TMA7, TMBIM6, TMC4, TMC6, TMCO1, TMCO6, TMED10, TMED7, TMED9, TMEM101, TMEM102, TMEM106B, TMEM109, TMEM11, TMEM115, TMEM120A, TMEM126A, TMEM127, TMEM129, TMEM131, TMEM132A, TMEM135,
TMEM138, TMEM143, TMEM147, TMEM14B, TMEM150A, TMEM161B, TMEM179B, TMEM181, TMEM186, TMEM187, TMEM198, TMEM201, TMEM208, TMEM209, TMEM218, TMEM221, TMEM222, TMEM230, TMEM231, TMEM232, TMEM234, TMEM242, TMEM245, TMEM247, TMEM248,
TMEM253, TMEM258, TMEM275, TMEM33, TMEM38A, TMEM39A, TMEM41A, TMEM43, TMEM53, TMEM59, TMEM68, TMEM69, TMEM70, TMEM79, TMEM86A, TMEM8B, TMEM94, TMEM9B, TMOD3, TMUB1, TMUB2, TMX2, TNFAIP1, TNFRSF10B, TNFRSF10D,
TNIP2, TNKS, TNNI2, TNPO2, TNRC6A, TNRC6B, TOB2, TOE1, TOGARAM1, TOM1L2, TOMM22, TOMM40, TOMM40L, TOMM6, TOMM7, TOP3A, TOP3B, TOR1A, TOR1AIP1, TOX4, TP53, TP53INP2, TPCN1, TPD52L2, TPD52L3,
TPGS1, TPM2, TPP2, TPR, TPRG1L, TPRKB, TPT1, TRABD, TRAK2, TRAP1, TRAPPC1, TRAPPC10, TRAPPC11, TRAPPC12, TRAPPC13, TRAPPC14, TRAPPC2L, TRAPPC3, TRAPPC4, TRAPPC8, TRIB3, TRIM14, TRIM23, TRIM28, TRIM39,
TRIM4, TRIM41, TRIM44, TRIM61, TRIM69, TRIP10, TRIP12, TRIP13, TRIP4, TRMT10A, TRMT13, TRMT1L, TRMT2A, TRPC4AP, TRPM4, TRPM7, TRUB1, TRUB2, TSACC, TSC1, TSC2, TSEN15, TSGA10, TSLIG1, TSLIG2,
TSLIG3B, TSNARE1, TSPAN18, TSPAN4, TSPAN7, TSR1, TSR3, TSSK6, TSTD2, TTBK2, TTC1, TTC12, TTC13, TTC14, TTC17, TTC31, TTC33, TTC38, TTC39A, TTC9C, TTF1, TTI1, TTI2, TTLL1, TTLL11,
TTLL12, TTLL4, TUBD1, TUBGCP2, TUFM, TULP2, TUT1, TVP23B, TWNK, TXN, TXNDC11, TXNDC15, TXNDC9, TXNL1, TXNL4B, TYW2, TYW5, TZMP1, U2AF2, U2SURP, UBA52, UBA6, UBAC1, UBALD1, UBAP2,
UBC, UBE2B, UBE2G1, UBE2G2, UBE2I, UBE2J1, UBE2J2, UBE2L3, UBE2M, UBE2N, UBE2Q1, UBE2R2, UBE2T, UBE2V1, UBE2V2, UBE3B, UBE3D, UBE4A, UBFD1, UBIAD1, UBL5, UBP1, UBR2, UBR4, UBR7,
UBXN1, UBXN6, UCHL3, UCK1, UCKL1, UCN2, UCP2, UCP3, UFC1, UFD1, UGGT1, UHRF2, UMAD1, UNC50, UNK, UPF3A, UPK2, UPRT, UQCC1, UQCC3, UQCC4, UQCC6, UQCR10, UQCRC1, UQCRH,
UQCRQ, UROS, USE1, USF1, USO1, USP16, USP19, USP22, USP30, USP31, USP32, USP35, USP36, USP37, USP38, USP39, USP42, USP48, USPL1, UTP15, UTP18, UTP23, UTP3, UTP4, UVRAG,
UVSSA, VAMP7, VAPA, VARS1, VARS2, VCF2, VCPIP1, VDAC2, VEZF1, VIPAS39, VIRMA, VMA12, VMA21, VMA22, VMP1, VPS13C, VPS13D, VPS16, VPS25, VPS26B, VPS26C, VPS35L, VPS37C, VPS45, VPS50,
VPS51, VPS52, VPS54, VPS9D1, VRK1, VRK3, VXN, WAPL, WARS1, WASF2, WASHC3, WASHC4, WBP1, WBP11, WDFY2, WDPCP, WDR11, WDR13, WDR18, WDR24, WDR25, WDR31, WDR35, WDR36, WDR37,
WDR43, WDR46, WDR48, WDR53, WDR59, WDR7, WDR83, WDR83OS, WDR87, WFIKKN1, WIPF1, WIPF2, WIZ, WRAP53, WRNIP1, WSB1, WTAP, WWP2, XAB2, XPNPEP1, XPO4, XPO6, XPOT, XRCC1, XRCC3,
XTBD1, XXYLT1, YAE1, YARS1, YBX1, YIF1A, YIF1B, YIPF2, YIPF5, YIPF6, YJU2, YJU2B, YKT6, YME1L1, YPEL3, YTHDC2, YTHDF3, YWHAE, YWHAG, YWHAZ, ZBED5, ZBED6, ZBED8L, ZBTB10, ZBTB11,
ZBTB17, ZBTB20, ZBTB26, ZBTB34, ZBTB35, ZBTB37, ZBTB40, ZBTB43, ZBTB45, ZBTB48, ZBTB6, ZBTB7A, ZC2HC1C, ZC3H10, ZC3H11A, ZC3H12A, ZC3H13, ZC3H15, ZC3H6, ZC3H7A, ZC3HC1, ZCCHC2, ZCCHC4, ZCCHC7, ZCCHC9,
ZCWPW2, ZDHHC1, ZDHHC14, ZDHHC16, ZDHHC21, ZDHHC4, ZDHHC7, ZER1, ZFHX2, ZFP14, ZFP37, ZFP62, ZFP91, ZFP91-CNTF, ZFPL1, ZFR, ZFX, ZFYVE1, ZFYVE19, ZFYVE21, ZFYVE28, ZGLP1, ZGPAT, ZHX1, ZHX1-C8orf76,
ZIK1, ZKSCAN1, ZKSCAN5, ZKSCAN8, ZMAT1, ZMAT5, ZMIZ1, ZMIZ2, ZNF10, ZNF101, ZNF112, ZNF12, ZNF133, ZNF141, ZNF143, ZNF146, ZNF148, ZNF155, ZNF16, ZNF160, ZNF165, ZNF169, ZNF17, ZNF175, ZNF18,
ZNF180, ZNF181, ZNF182, ZNF185, ZNF19, ZNF195, ZNF202, ZNF211, ZNF212, ZNF214, ZNF219, ZNF221, ZNF222, ZNF223, ZNF224, ZNF225, ZNF226, ZNF227, ZNF229, ZNF23, ZNF230, ZNF233, ZNF234, ZNF235, ZNF239,
ZNF25, ZNF26, ZNF263, ZNF264, ZNF268, ZNF274, ZNF276, ZNF280A, ZNF284, ZNF285, ZNF3, ZNF302, ZNF316, ZNF317, ZNF32, ZNF320, ZNF321P, ZNF331, ZNF333, ZNF334, ZNF337, ZNF341, ZNF343, ZNF350, ZNF354A,
ZNF354B, ZNF362, ZNF37A, ZNF383, ZNF384, ZNF391, ZNF396, ZNF398, ZNF404, ZNF408, ZNF41, ZNF417, ZNF419, ZNF420, ZNF432, ZNF444, ZNF446, ZNF45, ZNF451, ZNF461, ZNF480, ZNF484, ZNF485, ZNF511, ZNF511-PRAP1,
ZNF513, ZNF518A, ZNF524, ZNF525, ZNF527, ZNF528, ZNF529, ZNF530, ZNF546, ZNF551, ZNF552, ZNF554, ZNF557, ZNF558, ZNF561, ZNF565, ZNF567, ZNF569, ZNF570, ZNF572, ZNF573, ZNF578, ZNF580, ZNF581, ZNF583,
ZNF584, ZNF585A, ZNF585B, ZNF586, ZNF587B, ZNF589, ZNF593, ZNF594, ZNF596, ZNF598, ZNF599, ZNF605, ZNF606, ZNF610, ZNF611, ZNF613, ZNF614, ZNF615, ZNF616, ZNF619, ZNF629, ZNF646, ZNF649, ZNF653, ZNF655,
ZNF664, ZNF665, ZNF668, ZNF672, ZNF677, ZNF688, ZNF689, ZNF691, ZNF721, ZNF736, ZNF740, ZNF746, ZNF747, ZNF749, ZNF75D, ZNF76, ZNF764, ZNF766, ZNF768, ZNF77, ZNF770, ZNF780A, ZNF780B, ZNF785, ZNF787,
ZNF800, ZNF805, ZNF808, ZNF81, ZNF814, ZNF816, ZNF821, ZNF827, ZNF836, ZNF837, ZNF84, ZNF841, ZNF846, ZNF850, ZNF862, ZNF875, ZNF880, ZNF891, ZNHIT2, ZNRD2, ZNRF1, ZNRF3, ZRANB2, ZSCAN12, ZSCAN20,
ZSCAN22, ZSCAN25, ZSCAN30, ZSCAN31, ZSCAN5A, ZSCAN9, ZSWIM3, ZSWIM8, ZW10, ZWILCH, ZXDC, ZYX
